AP-2 adaptor complex binding
Sus scrofa, Gene Ontology annotations

Binding to an AP-2 adaptor complex. The AP-2 adaptor complex is a heterotetrameric AP-type membrane coat adaptor complex that consists of alpha, beta2, mu2 and sigma2 subunits and links clathrin to the membrane surface of a vesicle. In at least humans, the AP-2 complex can be heterogeneric due to the existence of multiple subunit isoforms encoded by different alpha genes (alphaA and alphaC).

Identifier: GO:0035612
Parent terms: is a protein-containing complex binding
Aspect: molecular function
Evidence codes: IBA biological aspect of ancestor; IEA electronic annotation; ISS sequence or structural similarity

Genes annotated directly (3):
- AAK1 (AP2 associated kinase 1): enables, ISS; IBA
- BMP2K (BMP2 inducible kinase): enables, IBA
- OTOF (otoferlin): enables, IBA

Genes annotated directly: enables, IEA (6):
FCHO1, LMBRD1, LDLRAP1, HIP1, TBC1D5, SIDT2
